Regulator: Id2 (inhibitor of DNA binding 2)
Organism: Mus musculus
Source: RegNetwork

Targets (30):
- Ppp1ca (protein phosphatase 1 catalytic subunit alpha)
- Cdh1 (cadherin 1)
- Olig1 (oligodendrocyte transcription factor 1)
- Cdkn1a (cyclin dependent kinase inhibitor 1A)
- Id2 (inhibitor of DNA binding 2)
- Tcf12 (transcription factor 12)
- Myc (Myc proto-oncogene, bHLH transcription factor)
- Gata2 (GATA binding protein 2)
- Vegfa (vascular endothelial growth factor A)
- Rb1 (RB transcriptional corepressor 1)
- Setdb1 (SET domain, bifurcated 1)
- Olig2 (oligodendrocyte transcription factor 2)
- Trp53 (transformation related protein 53)
- Gfi1 (growth factor independent 1 transcription repressor)
- Smad3 (SMAD family member 3)
- Tal1 (T cell acute lymphocytic leukemia 1)
- Tcf3 (transcription factor 3)
- Tgfb1 (transforming growth factor, beta 1)
- Pkd2 (polycystin 2, transient receptor potential cation channel)
- Tcf4 (transcription factor 4)
- Cdk2 (cyclin dependent kinase 2)
- Irs1 (insulin receptor substrate 1)
- Yap1 (yes-associated protein 1)
- Pdlim5 (PDZ and LIM domain 5)
- Ccnd1 (cyclin D1)
- Myod1 (myogenic differentiation 1)
- Ovol1 (ovo like zinc finger 1)
- Sdc1 (syndecan 1)
- Spi1 (Spi-1 proto-oncogene)
- Cxcr6 (C-X-C motif chemokine receptor 6)
